Organism: Homo sapiens
Source: MSigDB 2026.2.Hs, GO biological process

Members (8):
FXYD2, EFHD1, LETM1, MICU1, XRCC6, AKR1B1, FBP1, SLC25A23

Gene list: GOBP_HYPEROSMOTIC_SALINITY_RESPONSE
hyperosmotic salinity response
Exact source: GO:0042538
